Organism: Mus musculus
Source: Alliance of Genome Resources disease annotations
Evidence codes: IEA electronic annotation; TAS traceable author statement

Associated genes (1):
- Hoxa13 (homeobox A13): implicated, TAS (Hoxa13<Hd>) PMID:10569982; TAS (Hoxa13<tm1Jwi>) PMID:15385446; TAS (Hoxa13<Hd>); 2 more | implicated via orthology, IEA based on HOXA13 (Hsa)

Disease: hand-foot-genital syndrome
A syndrome characterized by distal limb defects (short thumbs and first toes, clinodactyly of the fifth fingers, delayed ossification of the wrist and ankle bones), urogenital defects and that has material basis in heterozygous mutation in the HOXA13 gene on chromosome 7p15.
Identifier: DOID:0060739
Synonyms: hand-foot-uterus syndrome; HFG; HFGS; HFG syndrome; HFU; HFU syndrome
Parent terms: is a autosomal dominant disease; is a syndrome; is a Congenital Foot Deformities; is a Urogenital Abnormalities; is a Congenital Hand Deformities; is a Multiple Abnormalities
